Transcription factor: ZBTB7A (zinc finger and BTB domain containing 7A)
Species: Homo sapiens
Database: DoRothEA
Confidence scale: A (highest, curated) to E (lowest, predicted from motifs or co-expression)

Confidence C, negative mode of regulation (90):
- ABR (ABR activator of RhoGEF and GTPase)
- ACAP3 (ArfGAP with coiled-coil, ankyrin repeat and PH domains 3)
- ACTB (actin beta)
- ADAM8 (ADAM metallopeptidase domain 8)
- AGRN (agrin)
- AHDC1 (AT-hook DNA binding motif containing 1)
- AHRR (aryl hydrocarbon receptor repressor)
- AKT1 (AKT serine/threonine kinase 1)
- AP3D1 (adaptor related protein complex 3 subunit delta 1)
- ARHGAP23 (Rho GTPase activating protein 23)
- ARHGAP45 (Rho GTPase activating protein 45)
- ASPSCR1 (ASPSCR1 tether for SLC2A4, UBX domain containing)
- ATP2B2 (ATPase plasma membrane Ca2+ transporting 2)
- BAIAP3 (BAI1 associated protein 3)
- BCAR1 (BCAR1 scaffold protein, Cas family member)
- BCL9L (BCL9 like)
- BCR (BCR activator of RhoGEF and GTPase)
- BHLHE40 (basic helix-loop-helix family member e40)
- CDC42BPG (CDC42 binding protein kinase gamma)
- CDC42EP4 (CDC42 effector protein 4)
- CIC (capicua transcriptional repressor)
- COMT (catechol-O-methyltransferase)
- CUX1 (cut like homeobox 1)
- DAB2IP (DAB2 interacting protein)
- DNMT3A (DNA methyltransferase 3 alpha)
- ECE1 (endothelin converting enzyme 1)
- EFNA2 (ephrin A2)
- EHD1 (EH domain containing 1)
- EML2 (EMAP like 2)
- EPS8L2 (EPS8 signaling adaptor L2)
- FBXL16 (F-box and leucine rich repeat protein 16)
- FMNL1 (formin like 1)
- GATAD2A (GATA zinc finger domain containing 2A)
- HS6ST1 (heparan sulfate 6-O-sulfotransferase 1)
- IGF2BP1 (insulin like growth factor 2 mRNA binding protein 1)
- KAZN (kazrin, periplakin interacting protein)
- KHSRP (KH-type splicing regulatory protein)
- KRT8 (keratin 8)
- LAMA5 (laminin subunit alpha 5)
- LMNA (lamin A/C)
- LTBP3 (latent transforming growth factor beta binding protein 3)
- MARK4 (microtubule affinity regulating kinase 4)
- METRNL (meteorin like, glial cell differentiation regulator)
- MGRN1 (mahogunin ring finger 1)
- MKNK2 (MAPK interacting serine/threonine kinase 2)
- MNT (MAX network transcriptional repressor)
- MSLN (mesothelin)
- MXRA8 (matrix remodeling associated 8)
- NACC2 (NACC family member 2)
- NCOR2 (nuclear receptor corepressor 2)
- NDRG2 (NDRG family member 2)
- NFIC (nuclear factor I C)
- NHSL3 (NHS like 3)
- NIBAN2 (niban apoptosis regulator 2)
- NOTCH1 (notch receptor 1)
- NPAS1 (neuronal PAS domain protein 1)
- NR2F6 (nuclear receptor subfamily 2 group F member 6)
- OBSL1 (obscurin like cytoskeletal adaptor 1)
- PALM (paralemmin)
- PCBP1 (poly(rC) binding protein 1)
- PCDH1 (protocadherin 1)
- PDGFB (platelet derived growth factor subunit B)
- PFKP (phosphofructokinase, platelet)
- PIAS4 (protein inhibitor of activated STAT 4)
- PIEZO1 (piezo type mechanosensitive ion channel component 1 (Er blood group))
- PLEC (plectin)
- PLXNB2 (plexin B2)
- PNPLA6 (patatin like domain 6, lysophospholipase)
- PPP1R9B (protein phosphatase 1 regulatory subunit 9B)
- PTBP1 (polypyrimidine tract binding protein 1)
- PTCH1 (patched 1)
- PWWP2B (PWWP domain containing 2B)
- RAI1 (retinoic acid induced 1)
- RNF220 (ring finger protein 220)
- RXRA (retinoid X receptor alpha)
- SEPTIN9 (septin 9)
- SIGIRR (single Ig and TIR domain containing)
- SKI (SKI proto-oncogene)
- SLC19A1 (solute carrier family 19 member 1)
- SLC22A23 (solute carrier family 22 member 23)
- SRC (SRC proto-oncogene, non-receptor tyrosine kinase)
- SRCIN1 (SRC kinase signaling inhibitor 1)
- STAT6 (signal transducer and activator of transcription 6)
- SYNPO (synaptopodin)
- THRA (thyroid hormone receptor alpha)
- TLE5 (TLE family member 5, transcriptional modulator)
- TRIM8 (tripartite motif containing 8)
- ZBTB7B (zinc finger and BTB domain containing 7B)
- ZFPM1 (zinc finger protein, FOG family member 1)
- ZNF710 (zinc finger protein 710)
